Organism: Mus musculus
Source: Mouse Genome Informatics, Mammalian Phenotype annotations of single-gene genotypes

Genes whose perturbation gives this phenotype (9):
- Tpo (thyroid peroxidase): Tpo<tee>/Tpo<tee> PMID:24297261; Tpo<tee-2J>/Tpo<tee-2J> PMID:24297261
- Slc26a7 (solute carrier family 26, member 7): Slc26a7<tm1Sole>/Slc26a7<tm1Sole> PMID:30333321
- Atcay (ATCAY kinesin light chain interacting caytaxin): Atcay<ji>/Atcay<ji>
- Lrpap1 (low density lipoprotein receptor-related protein associated protein 1): Lrpap1<tm1Her>/Lrpap1<tm1Her> PMID:16306127
- Gfra4 (glial cell line derived neurotrophic factor family receptor alpha 4): Gfra4<tm1Msa>/Gfra4<tm1Msa> PMID:16497798
- Thra (thyroid hormone receptor alpha): Thra<tm2Ven>/Thra<tm2Ven> PMID:11731613; Thra<tm2Ven>/Thra<+> PMID:11731613
- Tshr (thyroid stimulating hormone receptor): Tshr<tm1Rmar>/Tshr<tm1Rmar> PMID:12432094
- Dio1 (deiodinase, iodothyronine, type I): Dio1<tm1Vag>/Dio1<tm1Vag> PMID:16223863
- Thrb (thyroid hormone receptor beta): Thrb<tm1Few>/Thrb<tm1Few> PMID:10430610

Further genes annotated to more specific terms (21):
- 4931414P19Rik (RIKEN cDNA 4931414P19 gene)
- Abca5 (ATP-binding cassette, sub-family A member 5)
- Adgra1 (adhesion G protein-coupled receptor A1)
- Aire (autoimmune regulator)
- Cga (glycoprotein hormones, alpha subunit)
- Duox2 (dual oxidase 2)
- Fas (Fas cell surface death receptor)
- Ghr (growth hormone receptor)
- Glis3 (GLIS family zinc finger 3)
- H2 (histocompatibility-2, MHC)
- Hpn (hepsin)
- Igsf1 (immunoglobulin superfamily, member 1)
- Lep (leptin)
- Lhx3 (LIM homeobox protein 3)
- Med1 (mediator complex subunit 1)
- Ncor1 (nuclear receptor co-repressor 1)
- Runx2 (runt related transcription factor 2)
- Slc30a10 (solute carrier family 30, member 10)
- Tk1 (thymidine kinase 1)
- Tpst2 (protein-tyrosine sulfotransferase 2)
- Trhr (thyrotropin releasing hormone receptor)

Phenotype: abnormal thyroid gland physiology
any functional anomaly of this endocrine gland that normally produces hormones that regulate the metabolic rate of the body
Identifier: MP:0002876
Synonyms: abnormal thyroid function; abnormal thyroid physiology
Parent terms: is a abnormal endocrine gland physiology
Child terms with annotated genes: iodide oxidation defect (1); increased activity of thyroid gland (3); decreased activity of thyroid gland (20); thyroid gland inflammation (4)
